# positive regulation of protein ubiquitination

Organism: Macaca mulatta
Source: Gene Ontology annotations
Aspect: biological process
Evidence codes: IBA biological aspect of ancestor; IEA electronic annotation

Any process that activates or increases the frequency, rate or extent of the addition of ubiquitin groups to a protein.

Genes annotated directly (3):
- COMMD1 (copper metabolism domain containing 1): involved in, IBA; IEA
- PHF23 (PHD finger protein 23): involved in, IBA; IEA
- INAVA (innate immunity activator): involved in, IBA; IEA

Genes annotated directly: involved in, IEA (36):
CDK5RAP3 LRRK2 ERF CUL3 LAPTM5 TRIB3 RIPK2 AMER1 HDAC3 HUWE1 SPRTN UBE2D1 GSK3B CRY1 UBQLN1 AXIN1 GSK3A MYCBP2 MAPK9 PRICKLE1 ANGPT1 HSPBP1 PSMD10 BCL10 SPHK1
UBB FBXW7 TSPYL5 FBXO4 DERL1 TBC1D7 SENP2 WFS1 HSPA5 UBE3A PAXIP1

Genes annotated directly: involved in, IEA; IBA (4):
- BIRC2 (baculoviral IAP repeat containing 2)
- BIRC3 (baculoviral IAP repeat containing 3)
- NDFIP1 (Nedd4 family interacting protein 1)
- XIAP (X-linked inhibitor of apoptosis)

Genes annotated directly: involved in, IBA (4):
NDFIP2, BIRC7, FANCI, FBXO33

Further genes annotated to more specific terms (13):
DDX3X, FANCM, GABARAP, KCTD10, MARCHF7, MTA1, NOD2, PRKN, PTPN22, RBX1, SPSB4, UBE2N, UBE2V2

Identifier: GO:0031398
Synonyms: up regulation of protein ubiquitination; up-regulation of protein ubiquitination; upregulation of protein ubiquitination
Parent terms: is a regulation of protein ubiquitination; is a positive regulation of protein modification by small protein conjugation or removal
Regulates: positively regulates protein ubiquitination
Child terms with annotated genes: positive regulation of protein autoubiquitination (3); positive regulation of protein monoubiquitination (3); positive regulation of protein polyubiquitination (14)
